# complement component 3 deficiency

Organism: Xenopus laevis
Source: Alliance of Genome Resources disease annotations
Evidence codes: IEA electronic annotation

A complement deficiency that is characterized by deficiency of complement component 3 that increases susceptibility to infection and autoimmune diseases and has material basis in autosomal recessive inheritance of mutation in the C3 gene on chromosome 19p13.3, has symptom recurrent bacterial infections.

Associated genes (2):
- c3.S (complement C3 S homeolog): implicated via orthology, IEA based on C3 (Hsa)
- c3.L (complement C3 L homeolog): implicated via orthology, IEA based on C3 (Hsa)

Identifier: DOID:8354
Synonyms: C3D; C3 deficiency; C3 deficiency, autosomal recessive; complement component 3 deficiency, autosomal recessive
Parent terms: is a complement deficiency
